Gene list: Rnase/Mrp complex
Species: Homo sapiens
Database: Harmonizome dataset CORUM Protein Complexes
Description: A ribonucleoprotein complex that contains an RNA molecule of the snoRNA family, and cleaves the rRNA precursor as part of rRNA transcript processing. It also has other roles: In S. cerevisiae it is involved in cell cycle-regulated degradation of daughter cell-specific mRNAs, while in mammalian cells it also enters the mitochondria and processes RNAs to create RNA primers for DNA replication. (Gene Ontology, GO_0000172)
Link: http://mips.helmholtz-muenchen.de/genre/proj/corum/complexdetails.html?id=123
Set type: protein complex
Association: protein-protein complex associations from curated complexes
Measurement: association by literature curation

Genes (10):
- POP1 (POP1 ribonuclease P/MRP subunit)
- RPP40 (ribonuclease P/MRP subunit p40)
- POP5 (POP5 ribonuclease P/MRP subunit)
- RPP21 (ribonuclease P subunit p21)
- RPP14 (ribonuclease P/MRP subunit p14)
- POP7 (POP7 ribonuclease P/MRP subunit)
- RPP25 (ribonuclease P/MRP subunit p25)
- POP4 (POP4 ribonuclease P/MRP subunit)
- RPP38 (ribonuclease P/MRP subunit p38)
- RPP30 (ribonuclease P/MRP subunit p30)
